Set: PHF20L1
Species: Homo sapiens
Database: Enrichr library BioPlex 2017
Set type: proteins that physically interact with the named protein or belong to its complex
Resource: http://bioplex.hms.harvard.edu/

Genes (15):
BCL11A, CHD3, CHD4, GATAD2A, GATAD2B, HDAC1, HDAC2, KANSL1, LIN9, MBD2, MBD3, MTA1, MTA2, MTA3, RBBP7
